Organism: Xenopus laevis
Source: Gene Ontology annotations
Aspect: molecular function
Further genes annotated only to more specific terms: 514
Evidence codes: IEA electronic annotation

Genes annotated directly (2):
- mettl4.S (methyltransferase 4, N6-adenosine S homeolog): enables, IEA
- mettl14.L (methyltransferase 14, N6-adenosine-methyltransferase non-catalytic subunit L homeolog): enables, IEA

GO term: catalytic activity, acting on a nucleic acid
Catalytic activity that acts to modify a nucleic acid.
Identifier: GO:0140640
Parent terms: is a catalytic activity
Child terms with annotated genes: helicase activity (132); nuclease activity (130); catalytic activity, acting on DNA (164); catalytic activity, acting on RNA (334); annealing activity (5); G-quadruplex unwinding activity (1)
